acetylcholine binding
Mus musculus, Gene Ontology annotations

Binding to acetylcholine, an acetic acid ester of the organic base choline that functions as a neurotransmitter, released at the synapses of parasympathetic nerves and at neuromuscular junctions.

Identifier: GO:0042166
Parent terms: is a cation binding
Aspect: molecular function
Evidence codes: IDA direct assay; IEA electronic annotation; IGI genetic interaction; IMP mutant phenotype; ISO sequence orthology; ISS sequence or structural similarity; NAS non-traceable author statement

Genes annotated directly (7):
- Chrna7 (cholinergic receptor, nicotinic, alpha polypeptide 7): enables, ISO; IEA
- Ache (acetylcholinesterase): enables, ISO; IEA
- Chrna1 (cholinergic receptor nicotinic alpha 1 subunit): contributes to, IGI with Chrnd PMID:8910344
- Chrm3 (cholinergic receptor, muscarinic 3, cardiac): enables, ISS; ISO
- Chrnd (cholinergic receptor, nicotinic, delta polypeptide): contributes to, IGI with Chrna1 PMID:8910344
- Chrnb1 (cholinergic receptor nicotinic beta 1 subunit): enables, IMP PMID:8872460
- Chrnb3 (cholinergic receptor, nicotinic, beta polypeptide 3): enables, ISO; IEA

Genes annotated directly: enables, ISO (5):
- Chrna3 (cholinergic receptor, nicotinic, alpha polypeptide 3)
- Chrna4 (cholinergic receptor, nicotinic, alpha polypeptide 4)
- Chrna5 (cholinergic receptor, nicotinic, alpha polypeptide 5)
- Chrnb2 (cholinergic receptor nicotinic beta 2 subunit)
- Chrnb4 (cholinergic receptor, nicotinic, beta polypeptide 4)

Complexes and other annotated entities (10):
- Neuronal nicotinic acetylcholine receptor complex, alpha7: enables, IDA PMID:22039094
- Neuronal nicotinic acetylcholine receptor complex, alpha9-alpha10: enables, IMP PMID:18077337
- Neuronal nicotinic acetylcholine receptor complex, alpha3-alpha6-beta4: enables, ISS
- Neuronal nicotinic acetylcholine receptor complex, 3xalpha4-2xbeta2: enables, IDA PMID:24144909
- Neuronal nicotinic acetylcholine receptor complex, 2xalpha4-3xbeta2: enables, IDA PMID:24144909
- Muscle-type nicotinic acetylcholine receptor complex, alpha1-beta1-delta-epsilon: enables, NAS PMID:22841691
- Neuronal nicotinic acetylcholine receptor complex, alpha7-beta2: enables, IDA PMID:22039094
- Muscle-type nicotinic acetylcholine receptor complex, alpha1-beta1-delta-gamma: enables, NAS PMID:22841691
- Neuronal nicotinic acetylcholine receptor complex, alpha4-alpha5-beta2: enables, IDA PMID:24144909
- Neuronal nicotinic acetylcholine receptor complex, alpha3-alpha6-beta2-beta3: enables, ISS
